Tachycardia
Homo sapiens, Enrichr library DisGeNET

Set type: genes associated with a disease
Resource: https://www.disgenet.org

Genes (52):
FBP1 GCG KYNU DST VAV3 LEP MYBPC3 SCN9A HNF1A CNBP ELP1 KNG1 ACE UCP2 SDHD IL6 SDHB VIP TNF RYR2 DRD2 SCT SDHC HMBS TRH
LHB FMO3 ABCC8 SCN5A HNF4A KCNJ11 ADRB2 TSHR VHL GNRH1 KCNJ2 ECE1 CAVIN1 RET CPOX AHR PPOX KIF1B NOS3 AGTR1 BCHE HTR4 KCNQ1 GAL RYR1
INS GNAS
